THAP1
Homo sapiens, miEAA, TransmiR Transcription factors precursor

microRNAs (73):
- hsa-mir-4762
- hsa-mir-10396a
- hsa-mir-6804
- hsa-mir-4781
- hsa-mir-4657
- hsa-mir-146b
- hsa-mir-4434
- hsa-mir-6766
- hsa-mir-4726
- hsa-mir-4508
- hsa-mir-10394
- hsa-mir-6770-1
- hsa-mir-3180-3
- hsa-mir-5187
- hsa-mir-4440
- hsa-mir-3648-2
- hsa-mir-4745
- hsa-mir-6831
- hsa-mir-5087
- hsa-mir-663a
- hsa-mir-548e
- hsa-mir-4638
- hsa-mir-4706
- hsa-mir-939
- hsa-mir-1234
- hsa-mir-6803
- hsa-mir-6780b
- hsa-mir-4485
- hsa-mir-3085
- hsa-mir-12136
- hsa-mir-3180-1
- hsa-mir-6834
- hsa-mir-1236
- hsa-mir-2467
- hsa-mir-4754
- hsa-mir-4734
- hsa-mir-6770-3
- hsa-mir-6070
- hsa-let-7i
- hsa-mir-6799
- hsa-mir-6785
- hsa-mir-5787
- hsa-mir-4730
- hsa-mir-6797
- hsa-mir-3202-1
- hsa-mir-1255b-2
- hsa-mir-6511a-1
- hsa-mir-580
- hsa-mir-3942
- hsa-mir-4258
- hsa-mir-4795
- hsa-mir-210
- hsa-mir-4441
- hsa-mir-761
- hsa-mir-4723
- hsa-mir-586
- hsa-mir-12119
- hsa-mir-6844
- hsa-mir-6752
- hsa-mir-6763
- hsa-mir-4793
- hsa-mir-6873
- hsa-mir-6854
- hsa-mir-320a
- hsa-mir-4658
- hsa-mir-1289-1
- hsa-mir-6802
- hsa-mir-6816
- hsa-mir-5697
- hsa-mir-4750
- hsa-mir-5706
- hsa-mir-6849
- hsa-mir-4727
